Transcription factor: FERD3L (Fer3 like bHLH transcription factor)
Species: Homo sapiens
Database: ChEA3 tissue library, fibroblast
Content: genes co-expressed with the factor in samples of this tissue

Co-expressed genes (300):
ISLR HTRA1 PLPP3 ADCY7 TMEM119 FBLN2 KCNK2 MYO1D NRN1 XG ATP8B2 SLIT3 ADAMTSL1 MAN1A1 RNH1 PCDHGA12 GREM2 NTN1 C11orf87 CYBRD1 HOXD4 LAMA4 ST6GALNAC6 TGFBR3 CERCAM
COL8A2 FYN AC009336.19 COL3A1 COL6A1 AC073621.2 METRNL THBS2 COPZ2 SLC49A3 COMP SNX9 PAM EMILIN2 COL6A2 IRX1 SLC20A1P1 OPLAH LRRN4CL LYNX1 EMP1 SEMA3C PDGFRB GPNMB LAMB2
RCN3 CCN5 APLP2 TAFA5 JDP2 FKBP9 COL16A1 RCAN2 SMARCA2 RECK HHIPL1 TRAV13-1 NAGLU AHNAK2 PPL ADAM33 MEOX2 RNASEH2CP1 SWAP70 IRX5 IL1R1 SPON1 ZBTB47 PTGFR ADM
CCDC80 FUCA1P1 VSTM4 ACVRL1 NUCB1 PRRX1 ESYT2 RXRA CTSZ BMPER RP6-29D12.3 MRC2 CYP1B1 CTSF HEPH DNM1 IGFBP3 ITGB5 CD109 LNX1 ARHGEF10L SHISAL1 AQP9 VASN CH507-152C13.3
ITGBL1 ENPP2 RIPK3 FBN1 EN1 COL1A2 NDNF FN1 CAPG SETD7 TMEM250 ZIC4 AKR1C3 LRP3 ADAMTS2 ACE CSF1 LTBP2 CLEC2A SERPINF1 MYO1E C1R HSD3B7 CPXM2 MXRA5
CNOT12 PCOLCE2 PARP10 CTC-422A18.2 HOXC5 CNTN3 PDGFD MOXD1 AEBP1 LL22NC03-84E4.13 LOX SASH1 CH25H COL8A1 CYTH3 MMP2 NFATC4 TSKS STAT6 LAMP1 RP11-958N24.1 LRRC32 CYP7B1 JAK1 UBL3
EHBP1L1 SELENOP MEDAG HOXC4 HDAC5 HMOX1 PDZRN3 PDE4DIP DIRAS1 VGLL3 ADRA2A ZCCHC24 PLEKHG4 OSR1 SNX21 KCNK15 TENM2 ATP10A MTURN LOXL4 HOXC6 IL11RA CRLF1 LOXL1 CDON
RAD23B MAP3K6 WDR81 C1S TMEM43 TWIST2 PDGFRA PNMA8B NR3C1 ECM2 PLEKHO2 CYB561 KBTBD11 MDFIC AOX1 GAS1 LRRC15 SNED1 SLC9A9 DNM1P17 MFAP5 RP11-350J20.9 H6PD TNC STS
DENND5A PODN IL36R IL20RB TTC7A THRB PRRX2 SGCD DPP7 PTX3 B4GALT2 LRP1 CREG1 TNXB ANPEP CTDSP1 RPS6KA2 CXCL12 DOK1 CD81 PKD1P1 MAP3K3 RP11-432M8.3 APCDD1 TNRC18
MXRA8 ADGRA2 SLC44A1 NFIX MBTPS1 ADCY3 CRIP1 PRUNE2 HSPB7 RARG ARHGEF40 SH3D19 WIPF1 HMCN1 CACNA2D4 DPP4 FLRT2 ITGA11 ASAP3 PLXND1 LSS MRGPRE HOXD8 CDC14B GRIA3
SPAG9 MTCL1 ARAP1 ELAPOR2 CBX7 PTGIS CD68 ACKR4 TLN2 ANK2 PSAP RABGAP1 BLTP2 GBE1 BTG4 PRSS51 PLEKHM2 CPQ DKK2 SLC9D1 FBLN7 TOM1 TSHZ2 PLXNC1 TSPAN4
CD99L2 MAP4K4 SDF4 EPHB3 MYO1B GPR68 TEF ITPR3 TBC1D9B ADAM12 RP11-1212A22.1 CTSK SBNO2 GAS7 PGAM1P3 PLXNA1 BOC NR1D2 RP5-1024G6.9 GPR153 B3GNT9 VEGFB CLEC3B KANK2 NBL1
